SLC26A1 (Homo sapiens): relations recorded in MSigDB transcription factor motif sets

SLC26A1 has its expression controlled by BACH1; BACH2; HNF1A; JUN; NFE2; NFE2L2; ZEB1.